Organism: Drosophila melanogaster
Source: Alliance of Genome Resources disease annotations
Evidence codes: IEA electronic annotation

Associated genes (3):
- Drp1 (Dynamin related protein 1): implicated via orthology, IEA based on VPS1 (Sce)
- EDTP (Egg-derived tyrosine phosphatase): implicated via orthology, IEA based on MTMR14 (Hsa)
- shi (shibire): implicated via orthology, IEA based on DNM2 (Hsa)

Disease: centronuclear myopathy 1
An autosomal dominant centronuclear myopathy characterized by slowly progressive muscle wasting and weakness involving mainly the limb girdle, trunk, and neck muscles that has material basis in heterozygous mutation in DNM2 on 19p13.2.
Identifier: DOID:0111223
Synonyms: centronuclear myopathy, dominant; CNM1; MTMR14-RELATED CONDITION
Parent terms: is a autosomal dominant centronuclear myopathy; is a congenital structural myopathy
